Compound: fenoldopam
Species: Homo sapiens
Database: DSigDB
Evidence: PubChem bioassay activity

Targets (5):
- CBX1 (chromobox 1): Potency 0.0067 uM
- DRD1 (dopamine receptor D1): Potency 0.0082 uM; Potency 0.0501 uM
- DRD3 (dopamine receptor D3)
- EHMT2 (euchromatic histone lysine methyltransferase 2): Potency 5.3233 uM
- ESR1 (estrogen receptor 1): Potency 1.3333 uM; Potency 10.6822 uM; Ratio Potency (uM) 12.9291 uM
